Organism: Homo sapiens
Source: Enrichr library PheWeb 2019
Set type: genes mapped to variants associated with a trait
Resource: http://pheweb.sph.umich.edu/

Genes (17):
ADGRL3, ARHGAP42, CSMD3, CTNNA2, FMN2, GRM5, HECW1, KDM2B, KLHL32, LINC02903, LRP1B, MYO18A, NOX4, NUDT12, PRAG1, PTPRD, TRIM24

Gene set: Cerebral cysts
